# cell cycle progression through the G1/S phase transition: delayed (hydroxyurea)

Organism: Saccharomyces cerevisiae S288C
Source: Saccharomyces Genome Database phenotype annotations

Genes whose perturbation gives this phenotype (1):
- SGV1 (cyclin-dependent serine/threonine protein kinase SGV1): reduction of function, classical genetics, permissive temperature (25°C) | alpha factor block release, delayed in the G1-to-S-phase transition in synchronized cells treated with HU to prevent complete DN PMID:40444385

Parent terms: is a cell cycle progression through the G1/S phase transition: delayed
